Muckle-Wells syndrome
Homo sapiens, Enrichr library Rare Diseases GeneRIF ARCHS4 Predictions

Set type: genes associated with a disease
Resource: https://www.ncbi.nlm.nih.gov/gene/about-generif

Genes (200):
CCDC88B, HCLS1, LITAF, LCP1, PIK3CD, FRAT1, NFAM1, IL17RA, ARAP1, ARHGAP27, ADGRG3, PLCB2, SLC11A1, GBP2, SELPLG, NCF2, CD4, LAPTM5, SIGLEC14, CLEC12A, CEACAM3, CASP5, FCN1, SLC43A2, FMNL1,
VASP, ARHGAP25, NAMPT, GMIP, NCKAP1L, CORO1A, DPEP2, ABTB1, LILRA5, PILRA, EMILIN2, AP5B1, TYMP, TLR4, GPSM3, RNF19B, LCP2, TMEM71, ELF4, MEFV, CYBB, MNDA, LRRC25, PSTPIP1, ADGRE2,
VAV1, MYO1F, RASGRP4, PARVG, CD53, CXCR1, SIGLEC5, LILRB3, MMP25, ADGRE1, LILRA2, ITGAM, ACSL1, MYD88, MXD1, TLR2, WIPF1, SECTM1, NOD2, ADAM8, ICAM3, HLA-B, ADA2, APBB1IP, RELT,
PRKCD, PTAFR, NINJ1, EFHD2, TLR1, RIPOR2, CPPED1, PTPRE, PTPRC, CHST15, FCGR2C, FFAR2, STAT6, DOK3, EVI2B, IRF1, AOAH, NCF1C, IGSF6, NBEAL2, THEMIS2, LIPN, ALOX5, DOCK2, TCIRG1,
STXBP2, LYN, SIGLEC9, CASP4, LILRB2, COTL1, APOBEC3A, SPI1, STX11, SSH2, HLA-A, ARHGAP9, RASSF2, ITGAX, SBNO2, TBXAS1, PIK3AP1, AC018755.18, NCF1B, CD300LB, AQP9, FGD3, TNFAIP2, CDC42SE1, CTSS,
CLEC4E, SMAP2, CCR1, FGR, WAS, MX2, TLR6, CYTH1, RIN3, IL10RA, TNFRSF10C, VSIR, ARHGAP45, ZDHHC18, PIK3R5, IL6R, LGALS9, SELL, RHOG, PLBD1, CXCR2, PTPN6, FCER1G, RASSF5, TNFRSF1B,
ADCY7, ADGRE5, ARRB2, PLEKHO2, NCF1, HLA-E, LILRA1, C5AR1, PPM1M, FPR2, SLC15A3, OSCAR, AKNA, NADK, LILRB1, APOBR, ARHGAP4, HK3, TLR8, HCK, JAML, VNN2, LSP1, CSF2RB, P2RY13,
DOCK8, C19orf38, FGL2, RNF149, CYTH4, ARHGAP30, NCF4, RPS6KA1, CLEC7A, BCL3, HRH2, SIRPB2, FPR1, IRAK3, GLT1D1, ATG16L2, GLIPR2, LILRA6, DDX60L, MPEG1, FCGR3A, TREM1, SIRPB1, CFP, PPP1R18
